TG(14:0/20:5(5Z,8Z,11Z,14Z,17Z)/20:2n6)
Homo sapiens, Harmonizome dataset HMDB Metabolites of Enzymes

Link: http://www.hmdb.ca/metabolites/HMDB42858
Set type: metabolite
Association: protein-metabolite associations by manual literature curation
Measurement: association by literature curation

Genes (34):
CPT1B MOGAT3 LPL APOB MOGAT2 LIPC SLC27A1 PNLIPRP1 APOC3 LIPE PNLIPRP2 APOE CPT2 MGLL CEL PNPLA4 LIPG CPT1A CD36 MOGAT1 CES1 APOA4 DGAT2 MTTP LIPF
LIPA CETP DGAT1 PNLIP PLB1 APOA5 P4HB PNPLA3 APOA1
